basolateral plasma membrane (GO:0016323)
Rattus norvegicus, miEAA, GO Annotations indirect mature

microRNAs (23):
- rno-let-7e-5p
- rno-let-7f-5p
- rno-miR-1-3p
- rno-miR-100-5p
- rno-miR-125a-3p
- rno-miR-125a-5p
- rno-miR-133a-3p
- rno-miR-135a-5p
- rno-miR-150-5p
- rno-miR-200a-3p
- rno-miR-21-3p
- rno-miR-21-5p
- rno-miR-218a-5p
- rno-miR-223-3p
- rno-miR-290
- rno-miR-292-5p
- rno-miR-30a-3p
- rno-miR-30a-5p
- rno-miR-342-3p
- rno-miR-383-5p
- rno-miR-455-5p
- rno-miR-99a-5p
- rno-miR-99b-5p
